Transcription factor: TCF21 (transcription factor 21)
Species: Homo sapiens
Database: ChEA3 tissue library, other lower GI
Content: genes co-expressed with the factor in samples of this tissue

Co-expressed genes (300):
MAB21L2, FOXF2, NKX2-3, FZD7, KANK4, FNDC1, FOXF1, NCAM1, SLITRK3, GPC3, RSPO2, DACT1, GDNF, INSM1, SCN4B, NTN1, CPE, NELL1, COLEC12, GPR142, PPP1R12B, FOXA1, C2orf72, KCNH2, CEBPA,
IGDCC4, JPH2, FEV, FRZB, GRIK5, FZD8, NEURL1B, WIF1, COL13A1, FHL1, NRARP, CHGA, ITM2C, PRDM11, IGLON5, ITGA9, FOXP4, GPR119, SORBS1, GDF10, MN1, EMILIN1, LRP5, PITX1, NECTIN1,
ARHGEF10L, HTRA3, ASB2, H1-10, RP11-434H6.2, ALDH1B1, ANKRD63, CACNA2D2, PGM5, BAHCC1, ANGPTL6, EPHB2, PLEKHA6, FOXO6, RP1-161N10.1, TRIL, RAP1BP1, IGSF9B, TSPAN7, TSPAN18, EFNB1, PADI2, THRA, SOX9, PJA1,
NEURL1, ZFPM1, ABR, GRIK4, CMIP, RPL7P3, PLXNA2, SORCS2, MSNP1, COL16A1, ZFTA, SHISA3, C3orf70, COL2A1, AC005014.5, CDC42EP5, CDX2, PPP1R1A, CPXM2, C1QL1, CRYBA2, PCP4, VSTM2A, IGF2BP1, RP11-350D17.3,
BTBD17, SPNS2, FIBIN, HEPH, GNAI2P1, DUSP26, FGFR4, NEO1, MDFI, NTN3, IL11RA, PTPRN2, SNRPGP8, TMEM238, SSTR5, FGFR3, SYT13, SPEG, ITLN1, MNX1, CFL1P4, ITM2A, EPPK1, GATA6, LCN9,
PIK3C2B, NRP2, GCG, PITX2, TACR2, SSXP10, LLPAC-136A2.1, EFNA2, PABPC1P10, F7, TNRC18, TUBB8P6, CHCHD3P1, CLIC1P1, RFLNA, TMEM176A, RP11-524L6.2, RP11-481K9.4, HNRNPA3P16, TBC1D1, ERBB2, PIEZO2, SGCD, SYNPO, RP11-467N20.7,
REG4, GNG8, CTB-60B18.23, SLITRK1, EEF1A1P15, COL4A6, ISX, PLPPR3, TINAGL1, NUTM2F, GALNT8, ISL2, TMEM176B, CASR, AMH, FCGRT, HNF4A, LA16C-3G11.7, SEMA6A, SFRP2, RXRA, HLA-DRB8, PES1P2, CLIC6, ADGRB2,
CNTN2, HOXC6, ENTR1P2, TLE3, BMP4, MUC2, CXCL12, ZNRF2P1, NYNRIN, AKAP1, ACTG2, SMTN, IGSF3, AC009014.3, DMD, WSCD2, GYG2, IRF2BP2, SLC9A3, CLEC2L, MEOX2, RP11-261B23.1, RP11-396C23.3, CNN1, ARID3A,
IRF2BPL, PDZRN4, AOC3, NOL4L, FMOD, MYH11, SCG2, FOXA3, DUSP16, USH1C, RP11-615I2.3, HSPB7, PTPRF, URAD, DAAM2, FLT1P1, NCS1, PCP4L1, B3GNT3, PRR13P4, PBX3, TUBB4BP7, NEDD4L, BCHE, ATP5MC2P1,
WDR82P2, GFRA3, RP11-759L5.2, RTL9, MMP15, SSTR3, WNK2, NFIX, NHSL1, PKMP2, CDON, AMN, CASK, KCNN3, HINT1P2, PAX4, RP11-147K6.2, JADE2, BMP5, PLAGL2, SLC25A5P8, ST14, ZNF536, FBRSL1, DYNLL1P3,
C1QL2, EHBP1L1, RP11-286H14.4, GPC4, CCDC3, CAMK2N1, SCGN, FZD1, GUCY1A1, BTF3P9, POPDC2, ATP9A, MEIS2, MYO18A, PLEKHG6, FOXL1, GPC6, NYAP1, ZNF219, RP11-77P16.1, CTA-714B7.4, AC009502.1, SAR1AP1, CHGB, TPM1,
ADGRL1, DPP3P1, SVIL, RIMS3, HNRNPA1P18, OPCML, NRK, REPIN1, KCNS3, ALDH18A1, SLC39A5, NLRP14, PTK2B, SNRPCP8, COL9A3, TUBB2B, RNF112, RP4-640E24.1, FAIM2, ABCB10P4, HOXC8, PDE3A, TSPAN3, VSTM2B, LAMA4
